Organism: Caenorhabditis elegans
Source: WormEnrichr library GO Biological Process GeneRIF Predicted zscore
Set type: genes predicted for the term from their co-expression with genes already linked to it

Genes (200):
clc-8, bug-1, F32B5.7, pde-6, unc-9, gbb-1, mca-3, kcc-2, ptp-3, sad-1, twk-8, Y43F4A.1, mca-2, C11E4.6, cpna-5, cfi-1, kin-2, K05F1.6, ptc-3, ilcr-1, egl-2, rig-3, unc-13, kvs-5, rbf-1,
hum-4, aex-3, egl-10, nrx-1, lin-2, eff-1, tsp-14, inx-5, frm-3, lin-14, tmem-24, unc-82, T23F2.2, slo-1, K09A9.6, tmc-1, unc-18, blmp-1, C34C12.6, meic-1, bam-2, gei-1, F43B10.1, grh-1, F14B8.5,
dgk-1, itx-1, ccb-1, gldi-9, hlb-1, tns-1, unc-79, C34F6.10, camt-1, unc-7, plc-1, lron-3, tmc-2, gon-1, dnbp-1, hda-4, ncs-2, exc-5, C26D10.6, wdr-62, unc-43, F21D12.3, eef-1A.2, unc-2, vab-19,
T13H5.1, F13D2.1, syg-1, oac-46, H10E21.5, W05F2.4, lec-3, unc-103, slo-2, lev-10, F28E10.1, kin-1, tax-6, tpa-1, spv-1, cor-1, dep-1, fdgt-1, F45D3.2, prmn-1, unc-36, ifp-1, unc-49, atgp-1, eps-8,
F42C5.9, ptp-1, pes-7, myrf-1, exc-7, plx-2, pitp-1, unc-14, dyc-1, acy-1, daf-12, dpf-1, unc-104, egl-8, mrp-1, jph-1, hlh-30, deb-1, unc-44, nhl-1, unc-1, hum-6, egl-19, F07A11.4, zfh-2,
mig-39, hif-1, rrc-1, zyx-1, acy-3, apa-2, maph-1.1, egl-15, nep-11, shn-1, rig-6, alp-1, rpy-1, soc-2, unc-73, syd-1, ncx-2, gly-6, unc-64, pan-1, cdh-1, T28D6.4, rhgf-1, bar-1, pat-2,
pde-4, abts-3, mec-1, unc-10, C14H10.3, zoo-1, klp-3, ZC190.4, gfrl-1, lim-9, kin-29, fmil-1, Y64G10A.7, ZK265.7, H11E01.3, nep-21, nhr-41, mxt-1, unc-80, saeg-1, tom-1, gbb-2, cdk-14, zag-1, pat-12,
dlk-1, clip-1, unc-53, T21B6.3, uig-1, mpz-1, unc-68, lgc-39, ceh-18, egl-44, unc-83, ptl-1, ace-2, unc-52, klp-4, B0198.3, sorb-1, fln-2, inx-13, acn-1, ifb-1, nlg-1, fut-8, dapk-1, inx-1

Gene list: positive regulation of cell motility (GO:2000147)
